Organism: Homo sapiens
Source: Gene Ontology annotations
Aspect: biological process
Evidence codes: IBA biological aspect of ancestor; IDA direct assay; IEA electronic annotation; IMP mutant phenotype; ISS sequence or structural similarity

Genes annotated directly (14):
- TACSTD2 (tumor associated calcium signal transducer 2): involved in, ISS; IBA; IEA
- KANK1 (KN motif and ankyrin repeat domains 1): involved in, IDA PMID:19171758
- SPRY4 (sprouty RTK signaling antagonist 4): involved in, IMP PMID:15584898
- GBP1 (guanylate binding protein 1): involved in, IMP (occurs in T cell) PMID:24337748
- ACTN4 (actinin alpha 4): involved in, IMP PMID:25918384
- FBLN1 (fibulin 1): involved in, IDA (has input FN1) PMID:11792823
- RCC2 (regulator of chromosome condensation 2): involved in, ISS; IEA
- CORO1C (coronin 1C): involved in, IMP (occurs in intestinal epithelial cell) PMID:19913511
- ITGB1BP1 (integrin subunit beta 1 binding protein 1): involved in, IDA PMID:11807099; IBA; IEA
- MELTF (melanotransferrin): involved in, IDA PMID:16713448
- EFNA5 (ephrin A5): acts upstream of or within, IDA PMID:23242526
- DMTN (dematin actin binding protein): involved in, ISS; IEA
- AP1AR (adaptor related protein complex 1 associated regulatory protein): acts upstream of or within, IMP PMID:22689987 | involved in, IEA
- POSTN (periostin): involved in, IEA

GO term: negative regulation of substrate adhesion-dependent cell spreading
Any process that stops, prevents or reduces the frequency, rate or extent of substrate adhesion-dependent cell spreading.
Identifier: GO:1900025
Synonyms: down regulation of cell spreading during cell substrate adhesion; down regulation of substrate adhesion dependent cell spreading; negative regulation of cell spreading during cell substrate adhesion; negative regulation of substrate adhesion dependent cell spreading
Parent terms: is a negative regulation of cell-substrate adhesion; is a regulation of substrate adhesion-dependent cell spreading
Regulates: negatively regulates substrate adhesion-dependent cell spreading
